pyridoxal kinase activity
Bos taurus, Gene Ontology annotations

Catalysis of the reaction: ATP + pyridoxal = ADP + pyridoxal 5'-phosphate.

Identifier: GO:0008478
Parent terms: is a kinase activity; is a phosphotransferase activity, alcohol group as acceptor
Aspect: molecular function
Evidence codes: IBA biological aspect of ancestor; IEA electronic annotation; ISS sequence or structural similarity

Genes annotated directly (1):
- PDXK (pyridoxal kinase): enables, IEA; ISS; IBA
